ZBTB32 (Homo sapiens): relations recorded in MSigDB transcription factor motif sets

ZBTB32 has its expression controlled by CEBPG; HSF1; IRF1; JUN; LEF1; MYB; NFE2; NR3C1; PAX2; PAX4; POU2F1; ZIC2.